# FoxR iModulon

Organism: Pseudomonas aeruginosa PAO1
Source: iModulonDB, dataset precise411
Method: independent component analysis of an RNA expression compendium
Expression variance explained: 1.30%

Member genes:
- PA0149: ECF subfamily sigma-70 factor [Transcription]
- PA0471: transmembrane sensor [Inorganic ion transport and metabolism]
- PA0472: RNA polymerase sigma factor [Transcription]
- hemO (PA0672): heme oxygenase [Inorganic ion transport and metabolism]
- PA0800: hypothetical protein
- PA0801: hypothetical protein [Function unknown]
- PA0802: hypothetical protein [Function unknown]
- PA0929: two-component response regulator [Transcription]
- PA0930: two-component sensor [Signal transduction mechanisms]
- PA1363: ECF subfamily sigma-70 factor [Transcription]
- PA1364: transmembrane sensor [Inorganic ion transport and metabolism]
- PA1365: siderophore receptor [Inorganic ion transport and metabolism]
- femR (PA1911): sigma factor regulator FemR [Inorganic ion transport and metabolism]
- femI (PA1912): ECF sigma factor FemI [Transcription]
- mexZ (PA2020): transcriptional regulator [Transcription]
- fpvI (PA2387): RNA polymerase sigma factor [Transcription]
- fpvA (PA2398): ferripyoverdine receptor [Cell wall/membrane/envelope biogenesis]
- pvdS (PA2426): extracytoplasmic-function sigma-70 factor [Transcription]
- foxA (PA2466): ferrioxamine receptor FoxA [Inorganic ion transport and metabolism]
- foxR (PA2467): anti-sigma factor FoxR [Inorganic ion transport and metabolism]
- foxI (PA2468): ECF sigma factor FoxI [Transcription]
- pfeR (PA2686): two-component response regulator PfeR [Signal transduction mechanisms]
- pfeS (PA2687): two-component sensor histidine kinase PfeS [Signal transduction mechanisms]
- PA3268: TonB-dependent receptor [Inorganic ion transport and metabolism]
- PA3410: ECF subfamily sigma-70 factor [Transcription]
- PA3530: hypothetical protein [Inorganic ion transport and metabolism]
- bfrB (PA3531): bacterioferritin [Inorganic ion transport and metabolism]
- PA3532: hypothetical protein [Carbohydrate transport and metabolism]
- PA3768: metallo-oxidoreductase [Secondary metabolites biosynthesis, transport, and catabolism]
- PA3899: RNA polymerase sigma factor [Transcription]
- PA3900: transmembrane sensor [Inorganic ion transport and metabolism]
- PA4090: hypothetical protein [Function unknown]
- pchR (PA4227): transcriptional regulator PchR [Transcription]
- PA4357: hypothetical protein [Transcription]
- PA4358: ferrous iron transporter B [Inorganic ion transport and metabolism]
- PA4359: ferrous iron transporter A [Inorganic ion transport and metabolism]
- icmP (PA4370): insulin-cleaving metalloproteinase outer membrane protein [Inorganic ion transport and metabolism]
- PA4371: hypothetical protein [Energy production and conversion]
- PA4372: hypothetical protein [Function unknown]
- PA4373: hypothetical protein [Function unknown]
- PA4513: oxidoreductase [Inorganic ion transport and metabolism]
- PA4514: iron transport outer membrane receptor [Inorganic ion transport and metabolism]
- PA4515: hydroxylase [Function unknown]
- PA4516: hypothetical protein [Function unknown]
- PA4675: TonB-dependent receptor [Coenzyme transport and metabolism]
- hitA (PA4687): ferric iron-binding periplasmic protein HitA [Inorganic ion transport and metabolism]
- hitB (PA4688): iron (III)-transporter permease HitB [Inorganic ion transport and metabolism]
- PA4709: hemin degrading factor [Inorganic ion transport and metabolism]
- PA4895: transmembrane sensor [Inorganic ion transport and metabolism]
- PA4896: RNA polymerase sigma factor [Transcription]
- PA5216: iron ABC transporter substrate-binding protein [Inorganic ion transport and metabolism]
- PA5217: iron ABC transporter substrate-binding protein [Inorganic ion transport and metabolism]
- tonB1 (PA5531): transporter TonB [Intracellular trafficking, secretion, and vesicular transport]

Regulator: FoxR
Function: Iron chelator
Category: Metal Homeostasis
Overlap with the known regulon: precision 4%, recall 100%
